Organism: Canis lupus familiaris
Source: Gene Ontology annotations
Aspect: cellular component
Evidence codes: IEA electronic annotation; ISS sequence or structural similarity

Genes annotated directly (4):
- AQP1 (aquaporin 1): part of, ISS; IEA
- RHAG (Rh associated glycoprotein): part of, IEA
- ANK1 (ankyrin 1): part of, IEA
- GYPA (glycophorin A (MNS blood group)): part of, ISS

GO term: ankyrin-1 complex
A complex composed of ANK1, RHCE, RHAG, SLC4A1, EPB42, GYPA, GYPB and AQP1, that functions in the stability and shape of the erythrocyte membrane in human.
Identifier: GO:0170014
Synonyms: ankyrin complex; erythrocyte ankyrin-1 complex
Parent terms: is a membrane protein complex
